# response to unfolded protein

Organism: Xenopus laevis
Source: Gene Ontology annotations
Aspect: biological process
Evidence codes: IEA electronic annotation

Any process that results in a change in state or activity of a cell or an organism (in terms of movement, secretion, enzyme production, gene expression, etc.) as a result of an unfolded protein stimulus.

Genes annotated directly: acts upstream of or within, IEA (6):
- crebrf.L (CREB3 regulatory factor L homeolog)
- crebrf.S (CREB3 regulatory factor S homeolog)
- hsph1.L (heat shock protein family H (Hsp110) member 1 L homeolog)
- hsph1.S (heat shock protein family H (Hsp110) member 1 S homeolog)
- jkamp.L (JNK1/MAPK8 associated membrane protein L homeolog)
- jkamp.S (JNK1/MAPK8 associated membrane protein S homeolog)

Further genes annotated to more specific terms (15):
ern1.L, xbp1.L, os9.S, hspb8.S, erlec1.S, vapb.S, ern2.L, os9.L, eif2s1.S, ern1.S, yod1.L, erlec1.L, hspb8.L, ern2.S, rhbdd1.L

Identifier: GO:0006986
Parent terms: is a response to topologically incorrect protein
Child terms with annotated genes: cellular response to unfolded protein (15)
